Organism: Homo sapiens
Source: Harmonizome dataset DisGeNET Gene-Disease Associations
Set type: disease
Association: gene-disease associations curated from genetic association studies
Measurement: genetic association by data aggregation from genome-wide association and other genetic association studies

Genes (12):
- BRCA1 (BRCA1 DNA repair associated)
- CETP (cholesteryl ester transfer protein)
- CRP (C-reactive protein)
- IL6R (interleukin 6 receptor)
- LPA (lipoprotein(a))
- LSAMP (limbic system associated membrane protein)
- MT-CO2 (mitochondrially encoded cytochrome c oxidase II)
- PDLIM5 (PDZ and LIM domain 5)
- PTGIS (prostaglandin I2 synthase)
- PTGS2 (prostaglandin-endoperoxide synthase 2)
- SERPINA5 (serpin family A member 5)
- TP53 (tumor protein p53)

Gene list: Left Main Coronary Artery Disease
Link: https://www.disgenet.org/browser/0/1/0/C1299433
